# NONHSAG005989

Organism: Homo sapiens
Source: miEAA, NPInter precursor

microRNAs (2):
- hsa-mir-107
- hsa-mir-6838
